Organism: Mus musculus
Source: miEAA, NPInter mature

microRNAs (26):
mmu-miR-145a-3p mmu-miR-15a-3p mmu-miR-15b-3p mmu-miR-16-1-3p mmu-miR-181b-5p mmu-miR-181d-5p mmu-miR-182-5p mmu-miR-1906 mmu-miR-1907 mmu-miR-1928 mmu-miR-195a-5p mmu-miR-221-3p mmu-miR-222-3p mmu-miR-223-3p mmu-miR-26a-5p mmu-miR-291a-3p mmu-miR-291b-3p mmu-miR-322-3p mmu-miR-324-3p mmu-miR-33-3p mmu-miR-335-3p mmu-miR-3472 mmu-miR-376b-3p mmu-miR-376c-3p mmu-miR-497a-5p
mmu-miR-676-3p

microRNA set: Pdia6
